ribonuclease inhibitor activity
Rattus norvegicus, Gene Ontology annotations

Binds to and stops, prevents or reduces the activity of ribonuclease.

Identifier: GO:0008428
Synonyms: RNA nuclease inhibitor activity
Parent terms: is a nuclease inhibitor activity
Child terms with annotated genes: endoribonuclease inhibitor activity (2)
Aspect: molecular function
Evidence codes: IBA biological aspect of ancestor; ISO sequence orthology; ISS sequence or structural similarity

Genes annotated directly (3):
- Brat1 (BRCA1-associated ATM activator 1): enables, ISO
- Rnh1 (ribonuclease/angiogenin inhibitor 1): enables, ISS; IBA; ISO
- Ube3d (ubiquitin protein ligase E3D): enables, ISO

Further genes annotated to more specific terms (2):
Tmbim6, Abce1
